# Leukemia_DenBoer09_10genes

Organism: Homo sapiens
Source: GeneSigDB
Tissue: Leukemia
Study organism: Human
Platform: affy_U133A
Source paper: PMID 19138562, Table51

Table5 Common deletions B-cell development genes

Genes (7):
LEF1, EBF1, PAX5, SPI1, VPREB1, FOXP1, BCL11A
